Organism: Homo sapiens
Source: Harmonizome dataset CCLE Cell Line Gene Mutation Profiles
Set type: cell line
Association: gene-cell line associations by mutation of gene in cell line
Measurement: gene mutation by hybrid capture sequencing

Genes (104):
- PTPRC (protein tyrosine phosphatase receptor type C)
- EPHA6 (EPH receptor A6)
- MCL1 (MCL1 apoptosis regulator, BCL2 family member)
- CHD9 (chromodomain helicase DNA binding protein 9)
- TTN (titin)
- NCKIPSD (NCK interacting protein with SH3 domain)
- THBS3 (thrombospondin 3)
- HIF1A (hypoxia inducible factor 1 subunit alpha)
- SPEG (striated muscle enriched protein kinase)
- NEXMIF (neurite extension and migration factor)
- ROBO2 (roundabout guidance receptor 2)
- HDAC1 (histone deacetylase 1)
- EIF5A2 (eukaryotic translation initiation factor 5A2)
- MAP2K2 (mitogen-activated protein kinase kinase 2)
- MERTK (MER proto-oncogene, tyrosine kinase)
- PRKCA (protein kinase C alpha)
- STK31 (serine/threonine kinase 31)
- DACH1 (dachshund family transcription factor 1)
- PRKDC (protein kinase, DNA-activated, catalytic subunit)
- RBPJ (recombination signal binding protein for immunoglobulin kappa J region)
- CDK11B (cyclin dependent kinase 11B)
- PPARA (peroxisome proliferator activated receptor alpha)
- PRKAR1A (protein kinase cAMP-dependent type I regulatory subunit alpha)
- TP53 (tumor protein p53)
- FBN2 (fibrillin 2)
- KALRN (kalirin RhoGEF kinase)
- NCAM1 (neural cell adhesion molecule 1)
- DDR2 (discoidin domain receptor tyrosine kinase 2)
- TLK1 (tousled like kinase 1)
- RPS6KC1 (ribosomal protein S6 kinase C1)
- RCBTB2 (RCC1 and BTB domain containing protein 2)
- PTCH1 (patched 1)
- PRKG1 (protein kinase cGMP-dependent 1)
- CLTCL1 (clathrin heavy chain like 1)
- XPC (XPC complex subunit, DNA damage recognition and repair factor)
- MAPKAPK5 (MAPK activated protein kinase 5)
- RIMS2 (regulating synaptic membrane exocytosis 2)
- TMEM200A (transmembrane protein 200A)
- PCDH15 (protocadherin related 15)
- MECOM (MDS1 and EVI1 complex locus)
- STAT1 (signal transducer and activator of transcription 1)
- MAP3K14 (mitogen-activated protein kinase kinase kinase 14)
- SRPK1 (SRSF protein kinase 1)
- NPRL2 (NPR2 like, GATOR1 complex subunit)
- FGFR3 (fibroblast growth factor receptor 3)
- GRIA3 (glutamate ionotropic receptor AMPA type subunit 3)
- APC (APC regulator of Wnt signaling pathway)
- ADAM28 (ADAM metallopeptidase domain 28)
- CHRNA5 (cholinergic receptor nicotinic alpha 5 subunit)
- ARID1A (AT-rich interaction domain 1A)
- ITPR2 (inositol 1,4,5-trisphosphate receptor type 2)
- NR1H2 (nuclear receptor subfamily 1 group H member 2)
- MAML3 (mastermind like transcriptional coactivator 3)
- LMNA (lamin A/C)
- MAPK14 (mitogen-activated protein kinase 14)
- EPHB1 (EPH receptor B1)
- HNF1A (HNF1 homeobox A)
- COL14A1 (collagen type XIV alpha 1 chain)
- RECQL4 (RecQ like helicase 4)
- KLK7 (kallikrein related peptidase 7)
- TTBK2 (tau tubulin kinase 2)
- ADGRB3 (adhesion G protein-coupled receptor B3)
- MSH3 (mutS homolog 3)
- ADGRG4 (adhesion G protein-coupled receptor G4)
- EDN1 (endothelin 1)
- TMEM123 (transmembrane protein 123)
- SORL1 (sortilin related receptor 1)
- CNTRL (centriolin)
- RPS6KL1 (ribosomal protein S6 kinase like 1)
- TRIM42 (tripartite motif containing 42)
- MAF (MAF bZIP transcription factor)
- BMF (Bcl2 modifying factor)
- HSP90B1 (heat shock protein 90 beta family member 1)
- REL (REL proto-oncogene, NF-kB subunit)
- MAML2 (mastermind like transcriptional coactivator 2)
- TGFB2 (transforming growth factor beta 2)
- FLI1 (Fli-1 proto-oncogene, ETS transcription factor)
- KMT2C (lysine methyltransferase 2C)
- TEC (tec protein tyrosine kinase)
- PAX3 (paired box 3)
- CASP1 (caspase 1)
- ALPK2 (alpha kinase 2)
- FOXP1 (forkhead box P1)
- MYD88 (MYD88 innate immune signal transduction adaptor)
- AAK1 (AP2 associated kinase 1)
- LMNB2 (lamin B2)
- PML (PML nuclear body scaffold)
- ACACA (acetyl-CoA carboxylase alpha)
- KAT6B (lysine acetyltransferase 6B)
- GUCY2C (guanylate cyclase 2C)
- AKAP12 (A-kinase anchoring protein 12)
- CREB3L2 (cAMP responsive element binding protein 3 like 2)
- PDE4DIP (phosphodiesterase 4D interacting protein)
- ILK (integrin linked kinase)
- LRP2 (LDL receptor related protein 2)
- IKZF1 (IKAROS family zinc finger 1)
- AURKC (aurora kinase C)
- VEGFC (vascular endothelial growth factor C)
- STAT5A (signal transducer and activator of transcription 5A)
- MCM3AP-AS1 (MCM3AP antisense RNA 1)
- MASTL (microtubule associated serine/threonine kinase like)
- PI4K2B (phosphatidylinositol 4-kinase type 2 beta)
- ABL1 (ABL proto-oncogene 1, non-receptor tyrosine kinase)
- NEK3 (NIMA related kinase 3)

Gene set: JMSU1
A immortal human urinary bladder-derived cell line cell that has the characteristics: Human cell line derived from urinary bladder carcinoma. Derived from ascites. (Cell Line Ontology, CLO_0050846)
